ERG (ETS transcription factor ERG)
Homo sapiens, ChEA3 tissue library, lymphatic

Content: genes co-expressed with the factor in samples of this tissue

Co-expressed genes (300):
CAV2, PRRG1, FBXL7, ECSCR, RHOJ, DIPK2B, EMCN, SLC30A3, DNAJB4, CDH13, MYCT1, LEPR, PCDHGB7, ADGRL4, HOXD10, CDH5, HOXD9, COLEC12, JCAD, EFNB2, TBX1, AC009336.19, PALMD, EDN1, SH3D19,
WWTR1, CD9, SEPTIN10, VAMP3, GNG12, CNN3, TSPAN18, CDK2AP1, LRCH2, UACA, TM4SF1, APP, SCHIP1, GPRC5B, MANSC1, CD34, TUBB6, ITGA6, MYZAP, CAV1, FLRT2, TBX18, BMX, TJP1, PECAM1,
ABI3BP, PRCP, SCNN1B, NUDT4, CPNE2, CRIM1, BMP4, NXN, CAVIN2, PDIA5, ARAP3, EPAS1, SGIP1, C8orf48, LATS2, FKBP9, MSANTD3, FGD5, EOGT, BCL6B, SOX7, SPNS2, SORBS2, NYAP1, TGFBR2,
RP11-322E11.6, ZNF521, NACAD, RP11-382A20.3, FERMT2, NHSL2, HOXD8, MET, CLEC14A, RUNX1T1, LDB2, TM4SF18, MSRB3, NRARP, CCDC149, TEAD2, TCF15, ARMCX1, PROX1, RASSF8, VKORC1L1, CNTNAP3B, NHSL1, KLHL4, AC005251.3,
RBMS2, ARHGAP21, TMEM88, TIPE3, HOXD1, TULP3, RNF148, TCF7L1, PRXL2A, S100A16, FABP5, MID1, EHD2, RAI14, A4GALT, SHE, CIMAP1D, BCAR1, TGFB2, NID1, MXRA7, ANXA5, CNRIP1, DLC1, PCDHGA2,
CTDSPL, PARVA, LOX, DOCK6, FOXC2, LEPROT, YWHAH, JAG1, KIF1C, ARHGEF15, MFAP2, TUBB2BP1, BACE2, KIF17, NRG3, SAMD4A, CALU, PCDHGA9, SOX18, IQCJ-SCHIP1, MBNL2, FABP5P7, MTUS1, TNFAIP1, FAM171B,
LIMS1, PCDHB7, CFL2, GIPC3, NGF, CAVIN1, GJA4, CYB5R3, WWC2, ANXA2, CCNYL1, QKI, TGFA, ASAP2, NDRG4, DAB2, RP11-101E5.7, GNG11, DDAH1, ADGRF5, TEK, PPIC, AFAP1, HHIP, THSD1,
NRN1, STATH, BMP6, YPEL2, SNX7, NRP2, PURG, CLEC1A, EFEMP1, IQCK, RECK, BST1, MARCKS, KIF13A, NUAK1, PRTFDC1, PROCR, AC104843.3, FBLIM1, NOVA2, CAMSAP2, ITGA2, ID3, GLRB, CGNL1,
PODXL, ZFPM2, MAP7D3, RAPGEF4, MAPK3, C1orf115, YES1, TSPAN12, TMEM255B, MCFD2, SMAD9, PGAP4, LYPD6, RAMP2, PALM, C1GALT1P2, WFS1, RP13-444K19.1, ITSN1, TCEAL4, PDGFB, GPR4, PLS3, PTPN14, AB019441.29,
SHISA4, NR2F2, ST6GALNAC3, MID2, RP11-212D19.4, MFRP, BMPR2, PDLIM5, KDR, RPL6P27, REEP1, PTK2, RIN2, ART4, FAM171A1, CARD6, KCTD12, MEOX2, PLSCR4, LAMA4, REXO2, HSP90AB2P, SLC6A4, ACE, RP11-174O3.1,
CTD-2135J3.4, CHMP3, CLDN11, PTPRE, PRSS23, ELAPOR2, RBFOX2, ARPIN, CRTAC1, RP11-386G11.11, EPB41L2, RP11-1012A1.7, ENKUR, ZNF423, LAMP3, ARHGEF37, STX12, GNAI1, IGF2BP2, ARHGAP29, MPDZ, PSMD12P1, SGCE, LRP6, SMTN,
ROCK2, AWAT2, GLCE, ANGPT2, C17orf58, RP11-386I14.2, PCDHGA11, FEZ2, GPIHBP1, PAM, RPL37P6, RPS6KA2, SULF2, GSTT2, FTH1P15, PLBD2, RP11-403B2.10, PDGFC, DMTN, GS1-184P14.2, NTAN1, HOXA2, PARD3B, SBDS, ABBA01000934.1
